Cell type: Endothelial cells, Liver
Species: Homo sapiens
Database: singleCellBase
Subtypes: Lymphatic endothelial cells (LECs); Tumor associated endothelial cells (tecs); Sinusoidal endothelial cells
Papers: Chronic Liver Disease in Humans Causes Expansion and Differentiation of Liver Lymphatic Endothelial cellss | Tumor Cell Biodiversity Drives Microenvironmental Reprogramming in Liver Cancer | A Multi-Omics Approach to Liver Diseases:Integration of Single Nuclei Transcriptomics with Proteomics and HiCap Bulk Data in Human Liver | Host-Viral Infection Maps Reveal Signatures of Severe COVID-19 Patients | Single cell transcriptomic architecture and intercellular crosstalk of Human intrahepatic cholangiocarcinoma
Tissue: Liver

Markers, PMID 31156626 (5):
- MCAM (melanoma cell adhesion molecule)
- PECAM1 (platelet and endothelial cell adhesion molecule 1)
- CCL21 (C-C motif chemokine ligand 21)
- CD68 (CD68 molecule)
- PTPRC (protein tyrosine phosphatase receptor type C)

Markers, PMID 31588021 (4):
- ENG (endoglin)
- VWF (von Willebrand factor)
- PECAM1 (platelet and endothelial cell adhesion molecule 1)
- CDH5 (cadherin 5)

Markers, PMID 32181701 (10):
YES1, PTPRB, F8, AKAP12, LDB2, NOSTRIN, DNASE1L3, FLT1, OIT3, PLEKHG1

Markers, PMID 32479746 (1):
OIT3

Markers, PMID 32479746 (1):
FCN2

Markers, PMID 32505533 (2):
- ENG (endoglin)
- VWF (von Willebrand factor)

Markers, PMID 32976798 (7):
PECAM1, TFF3, IGFBP3, HLA-DRA, PLVAP, PLPP3, CD320

Markers, PMID 33357445 (2):
PECAM1 CDH5
